Organism: Danio rerio
Source: Alliance of Genome Resources disease annotations
Evidence codes: IEA electronic annotation

Associated genes (1):
- pdx1: implicated via orthology, IEA based on PDX1 (Hsa)

Disease: pancreatic agenesis 1
A pancreatic agenesis characterized by intrauterine growth retardation that has material basis in homozygous or compound heterozygous mutation in the PDX1 gene on chromosome 13q12.
Identifier: DOID:0061003
Synonyms: PAGEN1
Parent terms: is a autosomal recessive disease; is a pancreatic agenesis
